# monocarboxylic acid catabolic process

Organism: Homo sapiens
Source: Harmonizome dataset GO Biological Process Annotations 2015
Set type: biological process

The chemical reactions and pathways resulting in the breakdown of monocarboxylic acids, any organic acid containing one carboxyl (-COOH) group. (Gene Ontology, GO_0072329)

Genes (81):
ABAT ALDH5A1 PRODH CPT1B SULT2A1 PCCA CROT PCCB LPIN3 CYP4A11 ECI1 ABCD2 PHYH MMUT CRAT HOGA1 AKR1A1 CYP39A1 SLC25A17 LPIN2 ABCD3 MCEE AMACR ACOT7 CYP26A1
ACADVL PLA2G15 HACL1 CPT1C AGXT PEX13 MMAA IDNK SLC27A4 HAO1 HADH ACOD1 ACAA1 PON3 LPIN1 ACADM HADHB EHHADH ACADL ETFDH ADIPOQ ACOX1 ECHS1 LIPE LEP
ALDH4A1 CYP26B1 HADHA CPT2 SESN2 ACOX3 ACOT8 ECH1 BDH2 PEX2 IDUA CYP4F2 AKR1D1 DECR1 ACOX2 SLC27A2 CYP4F12 ACOXL ACADS ABCD1 PEX7 CYP26C1 ACAD11 AGXT2 FAAH
CPT1A SCP2 PPARD GOT2 HSD17B4 CYP4F3

Link: http://amigo.geneontology.org/amigo/term/GO:0072329
